Structure: T1 rib costal cartilage
Species: Mus musculus
Database: Alliance of Genome Resources curated wild-type expression
Identifier: EMAPA:25116
Parent terms: is a costal cartilage; part of T1 rib
Aspect: anatomical structure

Genes expressed here (3):
- Mboat2 (membrane bound O-acyltransferase domain containing 2): (TS26, RNA in situ) PMID:29196633
- Col10a1 (collagen, type X, alpha 1): (TS26, RNA in situ) PMID:29196633
- Col2a1 (collagen, type II, alpha 1): (TS26, RNA in situ) PMID:29196633
